Gene set: mitotic G2/M transition checkpoint (GO:0044818)
Species: Drosophila melanogaster
Database: FlyEnrichr library GO Biological Process 2018
Set type: genes annotated to a Gene Ontology biological process

Genes (17):
Orc1, mus304, grp, nbs, mus101, tefu, Blm, Claspin, mre11, mei-41, Dsor1, Cdc6, Msh6, Rad17, Tctp, Hus1-like, Cdk1
